Gene-disease associations from all sources, text mining included, DisGeNET
Organism: Homo sapiens

Brugada Syndrome 3: CACNA1C
Brugada Syndrome 4: CACNB2
Brugada Syndrome 5: SCN1B
Brugada Syndrome 6: KCNE3
Brugada Syndrome 7: SCN3B
Brugada Syndrome 8: HCN4
Brunner Syndrome: MAOA, F5, SPARC
Bubonic Plague: CCR5, IL1A, IL1B
Buffalo hump: PRKACA
Bulbar weakness: AR, SMN1, SMN2
Bulbocavernosus Reflex, Decreased: ABAT, CHRNB2, PMP22, ATXN7, TTPA
Bulbocavernousus Reflex Absent: ABAT, CHRNB2, PMP22, ATXN7, TTPA
Bulbospinal neuronopathy, X-linked recessive: AR
Bulbous tips of toes: FLNA, SYNGAP1
Bulging epiphyses: CLCN5, CYP27B1, VDR, CYP2R1, SLC34A3
Bulging fontanelle: CRP
Bulging of the costochondral junction: CYP27B1, VDR, CYP2R1, SLC34A3
Bull's eye macular dystrophy: PROM1
Bulla: ADAM17, DSG3, ENPP2
Bullet-shaped distal phalanx of the hallux: TBR1
Bullet-shaped middle phalanges of the hand: NFIX
Bullet-shaped phalanges of the hand: GNPTAB
Bullous impetigo: DSG1, EDNRB, EDNRA, AGR2, SELENOO
Bullous keratopathy: TNC, PBK, FBN1, FN1
Bullous systemic lupus erythematosus: MATN1
Bunion: TNF
Buphthalmos: CYP1B1, GLC3B, LTBP2
Buried penis: AR, ELN
Burkholderia cenocepacia infection: IL1B
Burkholderia cepacia Infection: MBL2
Burkholderia multivorans infection: MBL2
Burkitt-Like Lymphoma with 11q Aberration: MYC, PTPRC
Burn shock: IL6, CCL2
Burn-Mckeown syndrome: TXNL4A, POLR1A, EIF4A3
Burnett Schwartz Berberian syndrome: LRP1, PTPN11, SOS1, CHD8, LRP1-AS
Butterfly vertebral arch: JAG1
Butyrylcholinesterase Deficiency, Fluoride-Resistant, Japanese Type: BCHE
Butyrylcholinesterase deficiency: BCHE
Byssinosis: SERPINA1
C cell tumor: CALCA
